Gene list: synaptic vesicle localization (GO:0097479)
Species: Caenorhabditis elegans
Database: WormEnrichr library GO Biological Process AutoRIF
Set type: genes linked to the term through PubMed papers that mention both

Genes (69):
syd-2, rab-3, unc-6, unc-77, tom-1, cav-2, sng-1, lin-44, glr-1, unc-2, unc-25, unc-14, nsy-1, snt-1, B0280.11, aex-3, fat-3, ykt-6, cdka-1, unc-49, sad-1, tir-1, aex-1, unc-31, cha-1,
calf-1, unc-10, unc-16, unc-5, unc-47, tax-2, unc-116, lev-10, unc-104, unc-18, ric-8, lev-9, sam-10, ric-19, prk-2, dlk-1, ins-22, unc-13, acr-16, ptrn-1, pde-4, unc-101, lrk-1, rpm-1, rep-1,
eat-4, C56E6.2, klc-2, lin-10, unc-36, klc-1, hal-3, unc-80, egl-30, nca-2, dyn-1, tax-4, fsn-1, unc-41, unc-43, aex-6, atg-9, unc-23, unc-64
